Teratocarcinoma-derived growth factor 1 (TDGF1)
Therapeutic Target Database, clinical trial target

Gene: TDGF1
Synonyms: TDGF1; Epidermal growth factor-like cripto protein CR1; Cripto-1 growth factor; Cripto; CRGF
Class: Growth factor
Function: Could play a role in the determination of the epiblastic cells that subsequently give rise to the mesoderm.

Drugs by highest clinical status
Phase 1: BIIB 015
